Organism: Homo sapiens
Source: miEAA, miRWalk GO mature

microRNAs (56):
hsa-let-7a-5p, hsa-miR-1-3p, hsa-miR-101-3p, hsa-miR-103a-3p, hsa-miR-107, hsa-miR-125b-5p, hsa-miR-128-3p, hsa-miR-136-5p, hsa-miR-143-3p, hsa-miR-144-3p, hsa-miR-148a-3p, hsa-miR-153-3p, hsa-miR-15a-5p, hsa-miR-15b-5p, hsa-miR-16-5p, hsa-miR-17-5p, hsa-miR-181a-5p, hsa-miR-181b-5p, hsa-miR-181c-5p, hsa-miR-181d-5p, hsa-miR-182-5p, hsa-miR-186-5p, hsa-miR-192-5p, hsa-miR-195-5p, hsa-miR-196b-5p,
hsa-miR-197-3p, hsa-miR-19b-1-5p, hsa-miR-200b-3p, hsa-miR-200c-3p, hsa-miR-204-5p, hsa-miR-20a-5p, hsa-miR-21-5p, hsa-miR-215-5p, hsa-miR-24-2-5p, hsa-miR-26a-5p, hsa-miR-26b-5p, hsa-miR-27a-3p, hsa-miR-296-5p, hsa-miR-29a-3p, hsa-miR-29b-3p, hsa-miR-29c-3p, hsa-miR-340-5p, hsa-miR-34a-5p, hsa-miR-34b-3p, hsa-miR-34b-5p, hsa-miR-34c-5p, hsa-miR-365a-3p, hsa-miR-375-3p, hsa-miR-424-5p, hsa-miR-429,
hsa-miR-449a, hsa-miR-451a, hsa-miR-630, hsa-miR-7-5p, hsa-miR-96-5p, hsa-miR-98-5p

microRNA set: GO0022612 gland morphogenesis
